Disease: osteogenesis imperfecta type 10
Species: Rattus norvegicus
Database: Alliance of Genome Resources disease annotations
Description: An osteogenesis imperfecta that has material basis in mutation in the SERPINH gene on chromosome 11q13.
Identifier: DOID:0110346
Synonyms: OI10; OI, type X; osteogenesis imperfecta type X
Parent terms: is a autosomal recessive disease; is a osteogenesis imperfecta
Evidence codes: IEA electronic annotation

Associated genes (1):
- Serpinh1 (serpin family H member 1): implicated via orthology, IEA based on Serpinh1 (Mmu); IEA based on SERPINH1 (Hsa)
